# PMC7950242-aging-13-202536-s002.xlsx-up LFH Vs LFN-Supplementary Table 1 Differentially Expressed Genes Between Non-Hypertrophic LFN And Hypertrophic Ligamentum Flavum LFH

Organism: Homo sapiens
Source: Enrichr library Rummagene signatures
Set type: gene sets mined from supplementary tables of open-access papers
Resource: https://rummagene.com/

Labelled up (1840):
A1BG, AACS, ABCA5, ABCB4, ABCB8, ABCC6, ABCF3, ABHD11, ABHD18, ABI3BP, ABRACL, ABTB3, ACAD11, ACADL, ACAN, ACKR2, ACKR3, ACOT11, ACOT9, ACP5, ACP6, ACSBG2, ACSS1, ACTC1, ACTL6A,
ACTR3B, ACTRT3, ACY1, ACYP1, ADA, ADAM11, ADAM20, ADAM22, ADAMTS2, ADAMTS6, ADAMTS7, ADAMTSL3, ADAMTSL4, ADAP1, ADARB2, ADCY2, ADCY7, ADGRE2, ADGRE5, ADGRG2, ADH1A, ADH1B, ADH1C, ADORA1, ADPRM,
AFAP1L1, AFP, AGAP1, AGBL3, AGL, AGMO, AGPAT4, AHCTF1, AHCYL2, AHNAK2, AHSP, AIMP1, AIMP2, AK2, AKAP3, AKR1A1, AKR1B1, AKR1E2, AKTIP, ALDH18A1, ALDH1L1, ALG1, ALG10, ALG10B, ALG11,
ALG1L2, ALKBH4, ALKBH6, AMTN, ANGPTL2, ANGPTL4, ANGPTL6, ANGPTL7, ANGPTL8, ANK3, ANKHD1, ANKHD1-EIF4EBP3, ANKRD13A, ANKRD13D, ANKRD49, ANKS3, ANO7, ANTKMT, ANXA2R, AOPEP, AP3S2, AP4E1, APH1A, APH1B, APLN,
APOB, APOC1, APOD, AQP3, ARFIP2, ARHGEF28, ARID3A, ARL10, ARL4A, ARL6IP6, ARL8A, ARMC1, ARMC9, ARMCX2, ARSG, ARV1, ASB1, ASB3, ASIC3, ASNS, ASPRV1, ASPSCR1, ATM, ATOX1, ATP13A2,
ATP23, ATP5MG, ATP5MGL, ATP6AP1, ATP6V0A4, ATPSCKMT, ATRIP, ATRN, ATXN3, ATXN7L1, AVPI1, AXL, B3GALT6, B3GNT7, B4GALNT3, B4GALT4, B9D1, BAALC, BAD, BAIAP2, BANF1, BANK1, BARX1, BBOF1, BBS12,
BBS4, BCAT1, BCDIN3D, BCL2L2, BCL6, BDH1, BET1, BFSP1, BLOC1S3, BLOC1S4, BLOC1S5, BMPR1B, BNIP3, BOK, BOLA1, BORCS6, BORCS8, BRF2, BRINP3, BRME1, BRSK1, BTC, BTK, BUB1, C1GALT1,
C1GALT1C1, C1QB, C1S, C2CD2, C2CD2L, C5, C5AR2, CA9, CAAP1, CABCOCO1, CABLES2, CACNB1, CACNB4, CALCA, CALCOCO1, CALML4, CALU, CAMK2B, CAMKMT, CAMSAP3, CAND2, CAPG, CAPN3, CAPS2, CARD19,
CASD1, CASP12, CATSPER2, CBLL1, CBLL2, CCDC110, CCDC121, CCDC122, CCDC134, CCDC141, CCDC15, CCDC152, CCDC170, CCDC184, CCDC24, CCDC30, CCDC34, CCDC40, CCDC47, CCDC80, CCL28, CCN2, CCN4, CCP110, CCPG1,
CCR2, CCZ1, CCZ1B, CD109, CD14, CD209, CD22, CD244, CD47, CD52, CD84, CDADC1, CDAN1, CDC123, CDC23, CDC50B, CDC6, CDK20, CDK5RAP1, CDKL1, CDKN2A, CDNF, CDO1, CDON, CELSR1,
CENPC, CENPE, CENPL, CENPO, CENPP, CEP104, CEP126, CEP128, CEP44, CEP72, CEP76, CETN3, CFAP298, CFAP300, CFAP45, CFAP65, CFAP70, CFAP91, CGGBP1, CGREF1, CHAD, CHCHD5, CHD9, CHI3L1, CHMP4C,
CHST10, CHST3, CHST5, CHST6, CHTF8, CIAO2A, CIBAR1, CIDEA, CILP, CIPC, CISD3, CKAP5, CKLF, CLASP2, CLBA1, CLCN5, CLDN12, CLDN15, CLEC18A, CLEC18B, CLEC18C, CLEC3A, CLHC1, CLIC3, CLK4,
CLN5, CLU, CLVS2, CMC1, CMKLR2, CMTM1, CMTM5, CMTR2, CNIH3, CNOT7, COA4, COG4, COL11A1, COL11A2, COL15A1, COL24A1, COL2A1, COL4A3, COL4A4, COL5A1, COL6A3, COL9A1, COL9A3, COLGALT2, COMMD1,
COMMD2, COMMD3, COMMD4, COMMD5, COMMD8, COMP, COMTD1, COPS4, COQ2, COQ3, COQ4, COX11, COX19, COX4I2, COXFA4L2, CP, CPEB3, CPLANE2, CPM, CPOX, CPSF6, CPT1C, CPTP, CRACDL, CRAT,
CRHBP, CRHR1, CRIPT, CRLF1, CRLS1, CRTAC1, CRYZ, CSTB, CTAGE1, CTAGE15, CTAGE4, CTAGE6, CTAGE8, CTAGE9, CTNS, CTSW, CWC15, CXCL10, CXCL13, CXXC1, CYB561D2, CYB5R4, CYP19A1, CYP1A1, CYP2E1,
CYP3A43, CYP3A5, CYREN, CYTL1, DBP, DCBLD2, DCDC2C, DCLRE1B, DCN, DCPS, DCT, DCTPP1, DDHD1, DDIT4L, DDX11, DDX11L8, DDX12P, DDX3Y, DDX43, DDX52, DECR2, DENND5B, DENND6B, DEPDC5, DEPTOR,
DERPC, DESI2, DFFB, DGKI, DHPS, DHX40, DIMT1, DIRAS1, DISP1, DKK2, DLX3, DLX5, DLX6, DMKN, DNAAF10, DNAH11, DNAH5, DNAH6, DNAH7, DNAI7, DNAJC19, DNAJC22, DNAJC9, DNAL1, DNASE2,
DNM1, DOCK5, DOK2, DOLPP1, DPH7, DPM1, DPP4, DRAM2, DRC11, DRC12, DRG2, DSEL, DSP, DTNB, DUS4L, DUSP11, DUSP12, DUSP19, DUSP28, DYNC2LI1, DYNLRB2, DYNLT2B, DZIP1, DZIP1L, E2F6,
ECM1, ECRG4, ECT2, EDNRB, EEIG2, EFCAB11, EFNA4, EFNA5, EHHADH, EID2B, EIF1AX, EIF1AY, EIF2AK3, EIF2B3, EIF2B4, EIF2S1, EIF5A2, EIF6, ELAC2, ELF3, ELMO1, ELN, ELOVL4, ELOVL6, ELP3,
EMC6, EML1, EML5, EML6, ENDOG, ENO2, ENOX1, ENPP1, ENPP3, ENTPD7, EOLA1, EOLA2, EPB41L4A, EPB41L4B, EPS8L2, EPSTI1, EPYC, ERAL1, ERCC3, ERCC8, ERI2, ERMARD, ESPL1, ESYT3, ETFRF1,
EVA1A, EVA1B, EVI2A, EXO5, EXOC3L2, EXOC3L4, EXOG, EXOSC2, EXOSC3, EXOSC4, EXOSC7, EXOSC8, EXT1, EZR, F13A1, F5, FAABTP, FADS1, FAHD2A, FAHD2B, FAM110C, FAM110D, FAM111A, FAM114A1, FAM13A,
FAM156A, FAM156B, FAM174A, FAM174C, FAM180A, FAM209A, FAM209B, FAM221A, FAM227B, FAM229B, FAM234B, FAM24A, FAM24B, FAM3C, FAM47E, FAM47E-STBD1, FAM53A, FAM81A, FANK1, FAP, FBF1, FBH1, FBXL15, FBXL2, FBXO15,
FBXO2, FBXO36, FBXO4, FCGBP, FDPS, FDXR, FGF2, FGF9, FGFR3, FIBIN, FIG4, FIGNL1, FKBP3, FKBP5, FKBP7, FLACC1, FN1, FNDC1, FNDC5, FOXD1, FOXP2, FPGS, FPGT-TNNI3K, FSBP, FSTL3,
FTSJ1, FXN, FXYD2, FZD9, G6PC3, GABBR2, GABPB2, GABRA2, GABRB1, GALE, GALNT13, GALNT15, GALNT4, GART, GATAD1, GATD1, GBE1, GCN1, GDF10, GDF5, GDPGP1, GEMIN2, GEMIN7, GEMIN8, GEN1,
GFM2, GFPT1, GFPT2, GFRA2, GGA2, GIMAP7, GIN1, GINS3, GINS4, GJC2, GLB1L, GLB1L2, GLCCI1, GLMN, GLRB, GLRX2, GLT8D2, GLUD1, GLUD2, GMPPB, GNA14, GNAI1, GNAL, GNB1L, GNPNAT1,
GNRH1, GOLT1B, GP1BB, GPATCH1, GPATCH11, GPD1, GPLD1, GPM6B, GPN1, GPN3, GPR135, GPR137B, GPR137C, GPR153, GPR157, GPR180, GPR20, GPR75-ASB3, GPSM1, GPSM2, GPT, GPT2, GPX3, GRAMD1C, GREB1,
GREM1, GRHPR, GRIA2, GRIA3, GRIK3, GRIK5, GRK3, GRM5, GSC, GSTT1, GTF2H2, GTF2H2C, GTF2H2C_2, GTF2H4, GTF3C3, GTPBP3, GUCA1B, GUCY1A2, H2AC25, H2BC11, H2BC26, H2BC5, HACD3, HACD4, HACL1,
HAGH, HAPLN1, HARBI1, HAS1, HAUS8, HAX1, HCCS, HDHD5, HEATR1, HECTD2, HELQ, HGSNAT, HHEX, HHIP, HHIPL1, HIBCH, HIGD1B, HIKESHI, HINT2, HK2, HLA-DQA1, HLA-DQA2, HLA-DQB1, HLA-DQB2, HLA-DRB1,
HLA-DRB3, HLA-DRB4, HLA-DRB5, HLCS, HMGCLL1, HNRNPLL, HOMER2, HOXA10, HOXC5, HOXC9, HOXD11, HPSE, HRCT1, HRH1, HRH2, HSBP1L1, HSD11B1, HSD17B7, HSD3B7, HTR1B, HTR2A, HTRA1, HTRA3, HUNK, HYI,
IARS1, IBSP, ICE2, IFI27, IFI27L1, IFI27L2, IFT22, IGSF3, IHO1, IKBIP, IKBKE, IL16, IL18, IL33R, IL36R, IMMP1L, IMPA2, IMPACT, INCENP, ING2, INO80C, INSR, INTS13, IPCEF1, IPO13,
IQGAP3, IRS1, IRX5, ISCA2, ISLR, ISLR2, ISY1, ISY1-RAB43, ITGA10, ITGA11, ITGA2B, ITGA4, ITGAE, ITGAV, ITGB3BP, ITGB5, ITGB8, ITIH6, ITPA, ITPRIPL1, IVNS1ABP, JMJD4, JPT1, KATNAL2, KAZALD1,
KBTBD12, KBTBD3, KCNA6, KCNJ12, KCNJ18, KCNK1, KCNK5, KCNQ5, KCNRG, KCTD11, KCTD14, KCTD17, KCTD18, KCTD3, KDELR3, KDM5D, KGD4, KIF20B, KIF3A, KIF6, KLC4, KLF16, KLF3, KLHDC2, KLHL26,
KLHL29, KLHL41, KNSTRN, KRABD5, KRT16, KRT18, LACTB2, LCLAT1, LCN12, LCOR, LDB1, LDHA, LEMD2, LEPROT, LGALS9, LGALS9B, LGALS9C, LGR4, LGR5, LIAS, LILRA1, LILRA2, LILRA3, LILRA4, LILRA6,
LILRB1, LILRB2, LILRB5, LIN7B, LINC02210-CRHR1, LIPC, LIPE, LIPT1, LMNTD2, LMO3, LNP1, LOXL4, LRATD2, LRFN4, LRFN5, LRP1, LRP12, LRP4, LRP8, LRRC2, LRRC20, LRRC23, LRRC27, LRRC37A, LRRC37A2,
LRRC37A3, LRRC37B, LRRN4CL, LRSAM1, LSM6, LTB4R2, LUM, LVRN, LXN, LY6G5B, LYAR, LYPLAL1, LYSMD1, LYSMD3, LYVE1, LZTFL1, MACROD2, MAD2L1, MADCAM1, MAGOH, MAGOHB, MALRD1, MALSU1, MAMDC2, MAMSTR,
MANF, MAP7, MAPKAPK5, MARCO, MARK2, MASTL, MBLAC2, MBOAT1, MCEE, MCOLN3, MCTS1, MCUB, MDH2, ME1, ME2, MEAK7, MED12L, MED27, MED31, MED6, MED7, MED9, MEGF8, MEI1, MEIS1,
MEOX1, MESP1, METTL1, METTL15, METTL15P1, METTL18, METTL2A, METTL2B, METTL8, MFAP5, MFGE8, MFSD11, MFSD6, MFSD8, MGAT5B, MGP, MIA, MIA2, MIER2, MINPP1, MKS1, MLIP, MLLT11, MMAA, MMP16,
MMP3, MMS22L, MNS1, MOCOS, MOCS3, MORN1, MORN2, MPHOSPH6, MPV17L, MPZL3, MRAP2, MRC1, MREG, MRM2, MROH8, MRPL17, MRPL21, MRPL44, MRPL46, MRPL48, MRPS18C, MRPS33, MS4A7, MSANTD2, MSANTD3-TMEFF1,
MSH2, MSH5, MSRB2, MSS51, MT1X, MT2A, MTCL1, MTCL3, MTCP1, MTERF1, MTHFD1L, MTHFS, MTMR11, MTMR2, MTMR7, MTO1, MTPAP, MTRF1, MTSS1, MUSTN1, MXRA8, MYBL1, MYBPC1, MYH3, MYO15A,
MYO1E, MYOM3, MYOZ3, MZT1, NAA11, NAA20, NAAA, NAALADL1, NANP, NAPSA, NARS2, NAT14, NBEAL1, NCK2, NCOR2, NDC1, NDFIP1, NDP, NDUFA12, NDUFA8, NDUFA9, NDUFAF8, NDUFB3, NDUFB4, NDUFB6,
NEBL, NECTIN4, NEDD4, NEFM, NEK1, NEK11, NEK4, NEMF, NEMP2, NFATC4, NGEF, NHERF4, NIF3L1, NIFK, NIM1K, NIPSNAP1, NIPSNAP3A, NIPSNAP3B, NKRF, NLN, NLRX1, NMB, NOG, NOL3, NOL4,
NOL7, NOS2, NOVA1, NPAS3, NPL, NPM2, NR1D2, NRCAM, NRIP3, NRK, NRM, NRSN2, NSF, NSMCE2, NSMCE4A, NT5E, NUBP2, NUDT13, NUDT17, NUDT19, NUDT6, NUDT8, NUDT9, NUFIP1, NUP37,
NXPE2, NXPH4, OAT, OAZ3, OCEL1, OGG1, OGN, OIP5, OMD, OR2A4, OR2A7, ORMDL1, ORMDL2, OSBP2, OSBPL10, OSCAR, OSR2, OTULIN, OVGP1, OXLD1, P2RX6, P2RY2, P2RY4, P2RY6, P3H2,
P3H4, P4HA1, P4HA2, P4HA3, PABPN1L, PACRGL, PAG1, PAGR1, PALB2, PALD1, PAMR1, PAPLN, PAPSS2, PAQR4, PAQR7, PARP16, PARS2, PAX8, PAX9, PCBD2, PCDH10, PCDHA3, PCDHB10, PCDHB13, PCDHB2,
PCDHB8, PCDHB9, PCDHGA10, PCDHGA11, PCDHGA12, PCDHGA4, PCDHGB1, PCDHGB2, PCDHGB4, PCDHGB7, PCDHGC4, PCDHGC5, PCK2, PCNX2, PCOLCE2, PCSK1, PCSK6, PDCD10, PDCD2L, PDE11A, PDE3B, PDE7B, PDE8B, PDGFRA, PDK1,
PDPN, PDRG1, PDSS1, PDZK1IP1, PELP1, PEMT, PENK, PEX12, PEX7, PFDN6, PFKFB1, PFN4, PGP, PHOSPHO2, PHTF2, PHYKPL, PIANP, PID1, PIEZO2, PIGB, PIGM, PIGV, PIGW, PIK3C3, PIPOX,
PIWIL2, PIWIL4, PJVK, PKN3, PLA2G2A, PLA2G4A, PLAG1, PLAGL1, PLBD1, PLCD1, PLCD3, PLEK2, PLEKHA7, PLEKHH1, PLEKHH2, PLGRKT, PLIN1, PLOD2, PLXDC1, PLXDC2, PLXNB3, PMEL, PMM1, PMS1, PMS2,
PNMA2, POC1B-GALNT4, PODNL1, POFUT3, POGLUT1, POLE2, POLE4, POLG, POLH, POLR1B, POLR1H, POMGNT1, POMT2, POP1, PORCN, POU2AF3, POU2F3, POU5F1, POU5F1B, PPARGC1A, PPAT, PPFIA4, PPIP5K1, PPM1H, PPP1R14C,
PPP1R3F, PPP2R3A, PPP3CC, PRB1, PRB2, PRB3, PRB4, PRCD, PRDM10, PRELP, PRG4, PRH1, PRH2, PRIM2, PRIMA1, PRKAR2B, PRKCA, PROCR, PROM2, PROS1, PRR5, PRRC1, PRRT1, PRSS50, PRTG,
PSCA, PSD3, PSMD3, PSMG1, PSTK, PTCH1, PTDSS2, PTGR1, PTK7, PTPDC1, PTPMT1, PTPN22, PTPN23, PTPN5, PTPRQ, PTTG1, PTTG2, PTTG3P, PUS10, PUS7, PXDN, PXMP4, PXYLP1, PYCR1, PYROXD1,
QRSL1, QSER1, R3HCC1, RAB15, RAB17, RAB37, RAB9A, RABL2A, RABL2B, RAD54L, RADIL, RADX, RAE1, RAG1, RALGPS1, RAMP2, RAMP3, RANBP2, RANBP3L, RANBP6, RAP2C, RAPH1, RARB, RARRES1, RASA4,
RASA4B, RASGEF1B, RASL10B, RASSF7, RBFA, RBM26, RBM34, RBM45, RBMS1, RBMX2, RBP4, RCE1, RCHY1, RCOR1, RDH14, RECQL5, REEP1, RELN, REP15, RER1, RETREG1, REX1BD, REXO2, REXO4, RFC3,
RFC4, RGCC, RHOD, RIC3, RIC8B, RIDA, RILP, RMDN2, RMI1, RNF103, RNF133, RNF135, RNF207, RNF212, RNF8, RNFT1, RNPEP, ROM1, ROR2, RPA3, RPAIN, RPP21, RPP30, RPS4X, RPUSD3,
RRAGB, RRM2B, RRP15, RSPRY1, RTCB, RUFY2, RUNX1, RWDD2A, RYR1, S100A1, S100A7, S100A7A, S100A7P3, SAC3D1, SACK1A, SACK1G, SAMD14, SAR1B, SARS2, SART3, SAYSD1, SC5D, SCAPER, SCARA3, SCCPDH,
SCD, SCFD2, SCML2, SCNM1, SCRG1, SCRIB, SCRN3, SDCBP2, SDF2L1, SDHAF1, SDHD, SDK2, SDR39U1, SEC22A, SEC23A, SEC61A2, SEC63, SELENOI, SELENOS, SEMA3C, SEMA3E, SEMA4F, SEMA6C, SERPINA1, SERPINA3,
SERPINA5, SERPINE1, SERPINE2, SERPINI1, SERTAD4, SETD1A, SETMAR, SEZ6L, SGK2, SHISA2, SHLD1, SHLD3, SHROOM1, SHTN1, SIM1, SIRAL1, SIRT3, SIX2, SIX4, SKAP2, SLC12A6, SLC16A10, SLC16A5, SLC17A9, SLC18B1,
SLC19A3, SLC1A1, SLC22A17, SLC23A3, SLC24A4, SLC25A15, SLC25A17, SLC25A2, SLC25A27, SLC25A35, SLC27A5, SLC2A1, SLC2A10, SLC2A6, SLC30A5, SLC33A2, SLC35D4, SLC35E2A, SLC35E2B, SLC35E3, SLC35E4, SLC35G1, SLC35G3, SLC35G4, SLC35G5,
SLC35G6, SLC38A11, SLC38A9, SLC39A13, SLC39A14, SLC39A8, SLC44A2, SLC44A3, SLC47A1, SLC47A2, SLC4A3, SLC68A1, SLC6A1, SLC6A12, SLC7A1, SLC7A10, SLC7A6, SLC8A3, SLC9A9, SLF2, SLN, SLX1A, SLX1B, SMAD1, SMAGP,
SMARCAL1, SMARCE1, SMG8, SMIM23, SMIM30, SMN1, SMN2, SMPDL3A, SNAP47, SNAPC5, SNORC, SNRNP35, SNRNP48, SNRPA1, SNTG2, SNX22, SNX8, SOX5, SOX8, SOX9, SPAG4, SPAG8, SPATA18, SPATA6, SPDL1,
SPEF2, SPG11, SPOCK1, SPP1, SPPL2A, SPRYD4, SPTBN4, SPTBN5, SPTLC2, SQLE, SRI, SRPRB, SRPX2, SSR1, ST3GAL6, ST7L, STAM2, STAMBP, STAMBPL1, STAP2, STC2, STEAP1, STEAP1B, STEAP2, STK11IP,
STK32A, STK32C, STKLD1, STRADB, STX1A, STXBP1, STXBP3, SUCLA2, SUGCT, SUGT1, SUPT20H, SUSD4, SUSD5, SVEP1, SWI5, SYCE2, SYDE2, SYNC, SYT13, SYT15, SYT15B, TAC1, TADA1, TADA2A, TAF1A,
TAF5, TAF6, TAF8, TAFA2, TAMM41, TARBP2, TARS3, TAS2R14, TAS2R19, TAS2R20, TAS2R3, TAS2R30, TAS2R31, TAS2R33, TAS2R36, TAS2R4, TAS2R43, TAS2R45, TAS2R46, TAS2R50, TBC1D19, TBC1D22B, TBC1D32, TBC1D8B, TBCCD1,
TBP, TCAF1, TCAF2, TCAF2C, TCF15, TCHP, TDG, TDRD6, TDRKH, TEDC1, TEFM, TESC, TEX26, TFAP2C, TFAP2E, TFB2M, TFEC, TG, TGDS, TGFBI, THBS4, THEM4, THNSL1, THNSL2, THOC3,
THOC5, THRSP, TIAM2, TIFA, TIGD2, TIMM21, TIMM8A, TIPIN, TLCD1, TLCD4, TLR6, TM7SF2, TM9SF4, TMCO1, TMCO6, TMED7, TMED7-TICAM2, TMEFF1, TMEM101, TMEM107, TMEM126A, TMEM144, TMEM14A, TMEM150A, TMEM161B,
TMEM167A, TMEM170A, TMEM170B, TMEM175, TMEM177, TMEM185A, TMEM186, TMEM231, TMEM243, TMEM255B, TMEM256, TMEM33, TMEM37, TMEM38A, TMEM62, TMEM68, TMEM80, TMPPE, TMTC4, TNFAIP6, TNFRSF11B, TNFRSF19, TNFRSF25, TNFSF13B, TNNC2,
TNNI2, TNNI3K, TNNT3, TOGARAM2, TOM1L1, TOMM6, TP53TG5, TPD52, TPO, TPPP3, TPRG1, TPSAB1, TPSB2, TRAF4, TRAPPC13, TRAPPC2L, TRDMT1, TREM1, TREX2, TRHDE, TRIM29, TRIM33, TRIM50, TRIM52, TRIM6,
TRIP4, TRMT6, TRNAU1AP, TRPC6, TRPM3, TRPM6, TRPS1, TRPV4, TRUB2, TSEN54, TSFM, TSGA10, TSLIG3A, TSLIG3C, TSLP, TSNAXIP1, TSPAN1, TSPAN6, TSSK3, TTC8, TTC9C, TTL, TTN, TUBE1, TUBGCP5,
TUFT1, TUT1, TVP23A, TVP23B, TVP23C, TVP23C-CDRT4, TWSG1, TXNDC12, TXNDC16, TXNL4A, TYRO3, UBE2F, UBE3C, UBIAD1, UCP3, ULK4, UMAD1, UNC5CL, UNC93B1, UPF1, UQCC3, UQCR10, UQCR11, URB1, USE1,
USP10, USP21, USP40, USP53, USP9Y, USPL1, UTP14A, UTP14C, UTP15, UTP18, UTY, VAT1L, VAV3, VBP1, VCAN, VCPKMT, VEGFA, VIT, VPS33B, VTI1A, VWA3A, VXN, WASHC4, WBP2NL, WDCP,
WDHD1, WDR12, WDR17, WDR18, WDR24, WDR36, WDR54, WDR70, WDR77, WDR89, WDR97, WHR1, WWP2, XPO5, XPOT, XRCC4, XRRA1, XYLB, XYLT1, YBEY, YIF1B, YIPF3, ZBP1, ZBTB14, ZBTB17,
ZBTB20, ZBTB25, ZC3H10, ZC3H8, ZC4H2, ZCCHC4, ZCWPW2, ZDHHC11, ZDHHC11B, ZDHHC21, ZDHHC23, ZDHHC24, ZDHHC4, ZDHHC9, ZFHX2, ZFP64, ZFPM1, ZG16B, ZIC5, ZIK1, ZKSCAN3, ZKSCAN4, ZMYND10, ZMYND12, ZMYND19,
ZNF107, ZNF117, ZNF169, ZNF18, ZNF208, ZNF212, ZNF22, ZNF239, ZNF250, ZNF266, ZNF267, ZNF282, ZNF334, ZNF358, ZNF365, ZNF383, ZNF418, ZNF419, ZNF471, ZNF474, ZNF488, ZNF490, ZNF551, ZNF561, ZNF562,
ZNF582, ZNF595, ZNF605, ZNF608, ZNF638, ZNF639, ZNF653, ZNF688, ZNF692, ZNF708, ZNF709, ZNF716, ZNF718, ZNF726, ZNF728, ZNF729, ZNF732, ZNF773, ZNF775, ZNF836, ZNF841, ZNF853, ZNF879, ZNF880, ZNF90,
ZNF91, ZNF99, ZNG1A, ZNG1B, ZNG1C, ZNG1E, ZNG1F, ZSCAN12, ZSCAN21, ZSCAN22, ZSCAN25, ZSWIM3, ZSWIM8, ZXDA, ZXDB

Study: PMC7950242
